Gene set: WP_INHIBITION_OF_GNAQ_REGULATED_SIGNALING_IN_UVEAL_MELANOMA
Species: Homo sapiens
Database: MSigDB 2026.2.Hs, WikiPathways
Description: Inhibition of GNAQ regulated signaling in uveal melanoma
Exact source: WP5490

Members (33):
- PLCB1 (phospholipase C beta 1)
- PLCB3 (phospholipase C beta 3)
- RHOA (ras homolog family member A)
- YAP1 (Yes1 associated transcriptional regulator)
- TSC2 (TSC complex subunit 2)
- PKN2 (protein kinase N2)
- ROCK1 (Rho associated coiled-coil containing protein kinase 1)
- MOB1A (MOB kinase activator 1A)
- PKN1 (protein kinase N1)
- TEAD4 (TEA domain transcription factor 4)
- PLCB4 (phospholipase C beta 4)
- PIK3R1 (phosphoinositide-3-kinase regulatory subunit 1)
- GNAQ (G protein subunit alpha q)
- LATS1 (large tumor suppressor kinase 1)
- TEAD2 (TEA domain transcription factor 2)
- MTOR (mechanistic target of rapamycin kinase)
- TEAD1 (TEA domain transcription factor 1)
- LATS2 (large tumor suppressor kinase 2)
- TSC1 (TSC complex subunit 1)
- PIK3CB (phosphatidylinositol-4,5-bisphosphate 3-kinase catalytic subunit beta)
- PLCB2 (phospholipase C beta 2)
- MAPK1 (mitogen-activated protein kinase 1)
- PIK3CA (phosphatidylinositol-4,5-bisphosphate 3-kinase catalytic subunit alpha)
- AKT3 (AKT serine/threonine kinase 3)
- PTK2 (protein tyrosine kinase 2)
- PKN3 (protein kinase N3)
- TRIO (trio Rho guanine nucleotide exchange factor)
- PIK3CD (phosphatidylinositol-4,5-bisphosphate 3-kinase catalytic subunit delta)
- AKT2 (AKT serine/threonine kinase 2)
- PIK3R3 (phosphoinositide-3-kinase regulatory subunit 3)
- TEAD3 (TEA domain transcription factor 3)
- PIK3R2 (phosphoinositide-3-kinase regulatory subunit 2)
- AKT1 (AKT serine/threonine kinase 1)
